Transcription factor: NR1H4 (nuclear receptor subfamily 1 group H member 4)
Species: Homo sapiens
Database: ChEA3 tissue library, innate immunity
Content: genes co-expressed with the factor in samples of this tissue

Co-expressed genes (300):
VLDLR, CTD-2544L4.1, MSI1, SMIM45, CACNA1B, DOK5, SLC29A4, NTRK3, GOLGA6L5P, CPNE4, THSD7B, GJC1, GPR173, MAGI2, PROX1, FSD1, COL2A1, PCDH15, CDH6, STOML3, PIEZO2, CSMD1, SHROOM3, PSIP1, CXCL14,
PDE1C, LL0XNC01-16G2.1, CNTNAP2, LZTS1, PLEKHA6, ARL10, ZFHX4, CCDC102B, CXXC4, NLGN1, LSAMP, RFTN2, GABRG3, FRRS1L, TMEM200C, SORBS2, IGFBPL1, GPC2, DBN1, MID1, HSPA4L, TMEM74, KLHL7, ST8SIA1, AFAP1,
ENOX1, FZD3, COL4A5, WWTR1, PREX2, FER, COL11A1, TJP1, MPDZ, LIPG, ZNF423, ALDH7A1, VGLL3, EFNB2, IFT81, SGCB, SYTL2, C14orf132, PCDH7, AS3MT, EPB41L4B, MAP1B, LRP1B, WNT3, NFIB,
LRRN3, SULT1C4, MYEF2, NRCAM, GABRB3, CADM1, NCAM1, CDH8, ABCA8, UNC5C, RAPGEF4, ABI2, PCYT1B, ZEB1, CAP2, FRAS1, GPRASP3, HACD3, SLC4A8, FBXL21P, MCF2L, TAGLN3, SLC5A7, RNF150, DNALI1,
AMOTL1, CRB1, PAX3, TLCD5, RCN2, DRAXIN, PTPRR, SMARCA1, MCC, FKBP9, DZIP1, CDH4, CDC42BPA, DENND2A, PFN2, PCDHA4, STK32B, ADGRL2, PLS3, LRRC4C, MYH10, SGCE, YES1, JAM2, RCN1,
TSPAN6, EPHA5, HCN4, SYNM, ALPK2, CRIP2, PON2, CDH2, MMP16, DDAH1, FAM171B, TENM3, CADM4, AFDN, ZNF532, ARMCX3, RBMS3, NOVA2, PCDHA6, PLXNA2, SCRN1, CNTN2, SOX4, INHBB, DPP10,
PRSS12, PODXL, PNMA8A, ERBB4, SEPTIN11, PCDHB2, CFDP1, CHRM3, ENAH, SDK1, PDE3A, SYT11, PTPRZ1, FAT1, MAPK10, FMN2, RND2, CBY1, GABRA2, CADM3, TMEFF2, ARHGEF25, SLC35F1, C22orf46P, THBS4,
NCKAP1, DAB1, LRP2, SRGAP3, LAMA2, MEX3A, BEX1, NES, FSTL5, IRS1, KCTD16, PNMA2, INSYN2A, NALF1, CADPS, DYNC1LI2, COL4A6, FGF1, KIAA1549, DPYSL4, ZIC4, NINL, RPGRIP1L, KIAA1549L, TMEM132D,
DCC, KATNAL1, BCHE, GLI3, CTNNA3, RHBDL3, SOX1, TUSC3, BMP7, PCDHB5, SCN8A, KAZN, BEX3, DYNC2H1, TOX3, JAM3, TCEAL5, PCDHB10, CNKSR2, MAGI1, GPR161, KIF1A, MOXD1, IGDCC4, PAM,
CACNG8, MAP6, POU3F4, HEPH, NOS1AP, MIR1915HG, CASTOR3P, MAP2, GPM6B, DACH1, TSPYL4, UCHL1, PHF21B, MDK, SEMA6A, SOX9, IFT38, PDZRN3, KCNN3, AQP4, CDH13, ANK2, ABCB6, NOVA1, GRIA1,
ODAD4, FAM184A, CAMK2D, FIGN, LIFR, POU3F3, SLC10A4, HNRNPA3P6, HECW2, WNK3, MLF1, SALL2, ACVR2B, RUFY3, WASF3, VANGL2, CXADR, MAGEE2, BOC, FAT3, GRID2, PTPN21, POU3F2, SLC8A3, FAT4,
BICD1, MTCL1, ANTXR1, CLCN3, CTTN, CNN3, TENM4, GPRASP1, TMEM132C, NCBP2, TMEM47, RELN, MAP9, MMP15, ZNF536, PPP1R9A, ZIC3, GRIA3, DOCK7, NDFIP1, MEGF10, CPLX2, UBE2H, DNAJC18, ZNF385D
